Organism: Sus scrofa
Source: Gene Ontology annotations
Aspect: biological process
Evidence codes: IBA biological aspect of ancestor; IEA electronic annotation

Genes annotated directly (1):
- PSMG2: involved in, IBA

Genes annotated directly: involved in, IEA (12):
- PSMG1
- LOC102163533
- A0A287ABQ6
- ECPAS
- F1RWY9
- PSMG4
- PSMD11
- OTUD6B (OTU deubiquitinase 6B)
- PSMG3
- SEM1
- A0A8W4FGL5
- PSMD5

Further genes annotated to more specific terms (2):
- PSMD10
- PSMD9

GO term: proteasome assembly
The aggregation, arrangement and bonding together of a mature, active proteasome complex.
Identifier: GO:0043248
Synonyms: proteasome complex assembly; proteasome maturation
Parent terms: is a protein-containing complex assembly
Child terms with annotated genes: proteasome regulatory particle assembly (3); proteasome core complex assembly (1)
